# regulation of keratinocyte differentiation

Organism: Homo sapiens
Source: Harmonizome dataset GO Biological Process Annotations
Set type: biological process
Association: gene-biological process associations from curated gene annotations
Measurement: association by literature curation

Any process that modulates the frequency, rate or extent of keratinocyte differentiation. (Gene Ontology, GO_0045616)

Genes (25):
- ALOX15B (arachidonate 15-lipoxygenase type B)
- AQP3 (aquaporin 3 (Gill blood group))
- CD109 (CD109 molecule)
- CYP27B1 (cytochrome P450 family 27 subfamily B member 1)
- ERRFI1 (ERBB receptor feedback inhibitor 1)
- GRHL2 (grainyhead like transcription factor 2)
- HOXA7 (homeobox A7)
- IL20 (interleukin 20)
- KRT36 (keratin 36)
- KRT84 (keratin 84)
- MACROH2A1 (macroH2A.1 histone)
- MACROH2A2 (macroH2A.2 histone)
- MED1 (mediator complex subunit 1)
- MSX2 (msh homeobox 2)
- NCOA3 (nuclear receptor coactivator 3)
- NOTCH1 (notch receptor 1)
- PRKCH (protein kinase C eta)
- REG3A (regenerating family member 3 alpha)
- REG3G (regenerating family member 3 gamma)
- ROCK1 (Rho associated coiled-coil containing protein kinase 1)
- ROCK2 (Rho associated coiled-coil containing protein kinase 2)
- SRSF6 (serine and arginine rich splicing factor 6)
- TP63 (tumor protein p63)
- TRIM16 (tripartite motif containing 16)
- VDR (vitamin D receptor)

Link: http://amigo.geneontology.org/amigo/term/GO:0045616
